# Importin-alpha, importin-beta-binding domain

Organism: Homo sapiens
Source: Enrichr library InterPro Domains 2019
Set type: genes whose proteins contain a domain or belong to a family
Resource: https://www.ebi.ac.uk/interpro/

Genes (9):
KPNA1, KPNA2, KPNA3, KPNA4, KPNA5, KPNA6, KPNA7, SNUPN, TMCO6
